autosomal dominant intellectual developmental disorder 1
Rattus norvegicus, Rat Genome Database disease ontology annotations

An autosomal dominant intellectual developmental disorder that has material basis in an autosomal dominant mutation of the MBD5 gene on chromosome 2q23.1.

Identifier: DOID:0070031
Synonyms: autosomal dominant mental retardation 1; autosomal dominant non-syndromic intellectual disability 1; intellectual disability, autosomal dominant 1; MBD5 associated neurodevelopmental disorder; MBD5-related condition; MRD1
Parent terms: is a autosomal dominant intellectual developmental disorder
Evidence codes: ISO sequence orthology

Genes annotated directly (7):
- Mbd5 (methyl-CpG binding domain protein 5): ISO from CTD; ISO from OMIM; ISO from ClinVar PMID:16199547; 1 more
- Cic (capicua transcriptional repressor): ISO from ClinVar PMID:25741868
- Gria1 (glutamate ionotropic receptor AMPA type subunit 1): ISO from ClinVar PMID:25741868
- Zmynd11 (zinc finger, MYND-type containing 11): ISO from ClinVar PMID:25741868
- Cdh15 (cadherin 15): ISO from ClinVar PMID:25741868
- Wdfy3 (WD repeat and FYVE domain containing 3): ISO from ClinVar PMID:25741868
- Taok1 (TAO kinase 1): ISO from ClinVar PMID:25741868
